Organism: Mus musculus
Source: Mouse Genome Informatics, Mammalian Phenotype annotations of single-gene genotypes

Genes whose perturbation gives this phenotype (254):
- Abl1: Abl1<tm1Mlg>/Abl1<tm1Mlg> PMID:2065352
- Acsl3: Acsl3<Gt(OST148301)Lex>/Acsl3<Gt(OST148301)Lex>
- Aff1: Aff1<tm1Cim>/Aff1<tm1Cim> PMID:10887138
- Agtpbp1: Agtpbp1<atms>/Agtpbp1<atms> PMID:12787314
- Akap13: Akap13<tm1Segj>/Akap13<+> PMID:19211510
- Akap9: Akap9<tm1a(KOMP)Wtsi>/Akap9<+> PMID:24652767
- Apex2: Apex2<tm1Yun>/Y PMID:15319281
- Arhgap45: Arhgap45<em1Ciphe>/Arhgap45<em1Ciphe> PMID:33719206
- Arhgdib: Arhgdib<tm1Miyo>/Arhgdib<tm1Miyo> PMID:17142749
- Arhgef1: Arhgef1<tm1Kdf>/Arhgef1<tm1Kdf> PMID:11526402; Arhgef1<tm1.1Rmt>/Arhgef1<tm1.1Rmt> PMID:16286020
- Arid3a: Arid3a<tm1Pwt>/Arid3a<tm1Pwt> PMID:21199920
- Arid4a: Arid4a<tm1Alb>/Arid4a<tm1Alb> PMID:18728284
- Asah1: Asah1<tm1.2Geno>/Asah1<tm1.2Geno> PMID:29908121
- Asxl1: Asxl1<tm1Bc>/Asxl1<tm1Bc> PMID:19861679; Asxl1<tm1.1Mjxu>/Asxl1<tm1.1Mjxu> PMID:24255920; Asxl1<tm1.1Mjxu>/Asxl1<+> PMID:24255920; 1 more
- Atp11c: Atp11c<m1Btlr>/Y PMID:21423172; Atp11c<m1Btlr>/Atp11c<m1Btlr> PMID:22761313; Atp11c<m1Btlr>/Atp11c<m2Btlr> PMID:21423172; 4 more
- B3gnt5: B3gnt5<tm1Big>/B3gnt5<tm1Big> PMID:21087515; B3gnt5<tm2.1Big>/B3gnt5<tm2.1Big> PMID:21087515
- Bach2: Bach2<tm1Igar>/Bach2<tm1Igar> PMID:15152264; Bach2<m1Ccg>/Bach2<m1Ccg>; Bach2<tm1a(EUCOMM)Wtsi>/Bach2<tm1a(EUCOMM)Wtsi>; 1 more
- Bcl10 (B cell leukemia/lymphoma 10): Bcl10<tm1Swm>/Bcl10<tm1Swm> PMID:12910267
- Bcl2: Bcl2<tm1Sjk>/Bcl2<tm1Sjk> PMID:8402909; Bcl2<tm1Lbox>/Bcl2<tm1Lbox> PMID:16982684
- Bcl3: Bcl3<tm1Rie>/Bcl3<tm1Rie> PMID:12055593; Bcl3<tm1Sbn>/Bcl3<tm1Sbn> PMID:9133427; Bcl3<m1Btlr>/Bcl3<m1Btlr>; 1 more
- Blnk: Blnk<tm1Kplm>/Blnk<tm1Kplm> PMID:10700474
- Bmal1: Bmal1<tm1Bra>/Bmal1<tm1Bra> PMID:16925591
- Btk: Btk<tm1Gsv>/Y PMID:8890160; Btk<xid>/Y PMID:805203; Btk<xid>/Btk<xid> PMID:805203; 3 more
- Card11: Card11<M7Btlr>/Card11<M7Btlr>; Card11<m8Btlr>/Card11<m8Btlr>
- Cbfb: Cbfb<tm6Ppl>/Cbfb<+> PMID:28819283
- Ccl21a (C-C motif chemokine ligand 21 (serine)): Ccl21a<tm1Yout>/Ccl21a<tm1Yout> PMID:28611158
- Ccr6 (C-C motif chemokine receptor 6): Ccr6<tm1(EGFP)Irw>/Ccr6<tm1(EGFP)Irw> PMID:17392163; Ccr6<tm1Lira>/Ccr6<tm1Lira> PMID:19305396
- Cd19 (CD19 antigen): Cd19<tm1Tft>/Cd19<tm1Tft> PMID:7542548; Cd19<tm1Tft>/Cd19<tm1Tft> PMID:11509585
- Cd22: Cd22<tm2Tft>/Cd22<tm2Tft> PMID:15378059; Cd22<tm3Tft>/Cd22<tm3Tft> PMID:15378059; Cd22<tm1Tft>/Cd22<tm1Tft> PMID:15378059; 7 more
- Cd40: Cd40<tm1Kik>/Cd40<tm1Kik> PMID:23027924
- Cd5: Cd5<tm1.1Chra>/Cd5<tm1.1Chra> PMID:22904299
- Cd72: Cd72<tm1Jrp>/Cd72<tm1Jrp> PMID:10549631
- Cd74: Cd74<tm1Liz>/Cd74<tm1Liz> PMID:23267015
- Cd79a: Cd79a<tm2Cgn>/Cd79a<tm2Cgn> PMID:8650582; Cd79a<m1Btlr>/Cd79a<m1Btlr>; Cd79a<m1Btlr>/Cd79a<m1Btlr> PMID:22761313
- Cd79b: Cd79b<tm3Mnz>/Cd79b<tm3Mnz> PMID:15024049; Cd79b<m1Btlr>/Cd79b<m1Btlr>; Cd79b<M2Btlr>/Cd79b<M2Btlr>
- Cdh17: Cdh17<tm1Ohn>/Cdh17<tm1Ohn> PMID:15688343
- Cds2: Cds2<Gt(OST184358)Lex>/Cds2<+>
- Chrnb2 (cholinergic receptor nicotinic beta 2 subunit): Chrnb2<tm1Jpc>/Chrnb2<tm1Jpc> PMID:16253349; Chrnb2<tm1Jpc>/Chrnb2<tm1Jpc> PMID:15963492
- Chst1: Chst1<tm1(KOMP)Vlcg>/Chst1<tm1(KOMP)Vlcg> PMID:23254996
- Col10a1: Col10a1<tm1Bhr>/Col10a1<tm1Bhr> PMID:10811836
- Coro1a: Coro1a<tm1Jpie>/Coro1a<tm1Jpie> PMID:18345003
- Cr2: Cr2<tm1Crr>/Cr2<tm1Crr> PMID:8624815
- Crbn: Crbn<tm1.1Ble>/Crbn<tm1.1Ble> PMID:30064974
- Crebbp: Crebbp<tm1Dli>/Crebbp<+> PMID:10673499
- Crlf2 (cytokine receptor-like factor 2): Crlf2<tm1Wjl>/Crlf2<tm1Wjl> PMID:15263024
- Csf1: Csf1<tm1.2Sabw>/Csf1<tm1.2Sabw> PMID:21958845
- Cux1: Cux1<tm1Rhsc>/Cux1<tm1Rhsc> PMID:11739170
- Cxcr2: Cxcr2<tm1a(EUCOMM)Wtsi>/Cxcr2<tm1a(EUCOMM)Wtsi>
- Cxcr4: Cxcr4<tm1.1Bala>/Cxcr4<+> PMID:22438253
- Cycs: Cycs<tm1Mak>/Cycs<tm1Mak> PMID:15907471
- Dck: Dck<tm1.1Radu>/Dck<tm1.1Radu> PMID:20080663; Dck<memi>/Dck<memi> PMID:22407915; Dck<m1Btlr>/Dck<m1Btlr>; 1 more
- Dclre1c: Dclre1c<tm1Jsek>/Dclre1c<tm1Jsek> PMID:19349461; Dclre1c<m1Btlr>/Dclre1c<m1Btlr>; Dclre1c<m3Btlr>/Dclre1c<m3Btlr>
- Dkc1 (dyskeratosis congenita 1, dyskerin): Dkc1<tm1Ppp>/Y PMID:12522253; Dkc1<tm1.1Pjma>/Y PMID:21241452
- Dnajc11 (DnaJ heat shock protein family (Hsp40) member C11): Dnajc11<spc>/Dnajc11<spc> PMID:25111180
- Dock10: Dock10<tm1a(EUCOMM)Hmgu>/Dock10<tm1a(EUCOMM)Hmgu> PMID:27502165; Dock10<tm1Thar>/Dock10<tm1Thar> PMID:32241915
- Dock2: Dock2<m1Btlr>/Dock2<m1Btlr> PMID:22761313; Dock2<m2Btlr>/Dock2<m2Btlr>; Dock2<m2Btlr>/Dock2<m2Btlr> PMID:22761313; 5 more
- Dsg3: Dsg3<sqk>/Dsg3<sqk> PMID:25542773
- Duoxa2: Duoxa2<tm1b(KOMP)Wtsi>/Duoxa2<tm1b(KOMP)Wtsi>
- Ebf1: Ebf1<Serv>/Ebf1<+>; Ebf1<m1Btlr>/Ebf1<m1Btlr>; Ebf1<m2Btlr>/Ebf1<m2Btlr>; 3 more
- Elmo1: Elmo1<M1Btlr>/Elmo1<M1Btlr>; Elmo1<m2Btlr>/Elmo1<m2Btlr>
- Elmod1: Elmod1<tm1a(EUCOMM)Hmgu>/Elmod1<tm1a(EUCOMM)Hmgu>
- Ep300: Ep300<Plt6>/Ep300<Plt6> PMID:18684867
- Eps15: Eps15<tm1Noff>/Eps15<tm1Noff> PMID:23226392
- Esr1: Esr1<tm1Ksk>/Esr1<tm1Ksk> PMID:10875230
- Ets1: Ets1<tm1.1Dds>/Ets1<tm1.1Dds> PMID:17339335; Ets1<tm1Fwa>/Ets1<tm1Fwa> PMID:15384043
- F3: F3<tm1.1Dwr>/F3<tm1.1Dwr> PMID:15215187
- Fam76b (family with sequence similarity 76, member B): Fam76b<Gt(IST14004H1)Tigm>/Fam76b<Gt(IST14004H1)Tigm> PMID:37643469
- Fas: Fas<lpr>/Fas<lpr> PMID:18492657
- Fasl: Fasl<gld>/Fasl<gld>
- Fcmr: Fcmr<tm1.2Khl>/Fcmr<tm1.2Khl> PMID:21613257
- Fes: Fes<tm2Pag>/Fes<tm2Pag> PMID:11909942; Fes<tm1Mcs>/Fes<tm1Mcs> PMID:11021537
- Fgl1: Fgl1<tm1b(EUCOMM)Hmgu>/Fgl1<tm1b(EUCOMM)Hmgu> PMID:30580966
- Fli1: Fli1<tm1.1Dkw>/Fli1<+> PMID:18641300; Fli1<tm1.1Dkw>/Fli1<tm1.1Dkw> PMID:18641300
- Flt3: Flt3<tm1Dgg>/Flt3<tm1Dgg> PMID:17936561; Flt3<tm1Dgg>/Flt3<+> PMID:17936561
- Flt3l: Flt3l<tm1Imx>/Flt3l<tm1Imx> PMID:12387740
- Fnip1: Fnip1<Gt(RRM154)Byg>/Fnip1<Gt(RRM154)Byg> PMID:22709692; Fnip1<tm1.2Baba>/Fnip1<tm1.2Baba> PMID:22709692; Fnip1<m2Btlr>/Fnip1<m2Btlr>
- Fos: Fos<tm1Wag>/Fos<tm1Wag> PMID:1465144
- Fubp1: Fubp1<tm1.1Dlev>/Fubp1<tm1.1Dlev> PMID:26774856
- Fus: Fus<Gt(U3NeoSV1)HO14Ggh>/Fus<Gt(U3NeoSV1)HO14Ggh> PMID:10655065
- Fzd9: Fzd9<tm1Uta>/Fzd9<tm1Uta> PMID:15572594
- Galnt1: Galnt1<tm1.1Jxm>/Galnt1<tm1.1Jxm> PMID:17923703
- Galr2: Galr2<Gt(OST105469)Lex>/Galr2<Gt(OST105469)Lex>
- Gcnt2: Gcnt2<tm1Tmu>/Gcnt2<tm1Tmu> PMID:16107727
- Gfi1: Gfi1<tm1Tmo>/Gfi1<tm1Tmo> PMID:11810106; Gfi1<tm1.1Wep>/Gfi1<tm1.1Wep> PMID:17116877; Gfi1<tm1Tmo>/Gfi1<tm1Tmo> PMID:22932805
- Gimap1: Gimap1<m1Btlr>/Gimap1<m1Btlr>
- Gimap5: Gimap5<tm1Wlr>/Gimap5<tm1Wlr> PMID:18796632; Gimap5<m1Btlr>/Gimap5<m1Btlr> PMID:20190135
- Gm40600: Gm40600<em1Cya>/Gm40600<em1Cya> PMID:33987830
- Gon4l: Gon4l<justy>/Gon4l<justy> PMID:20530203
- Gpatch2: Gpatch2<em1Boui>/Gpatch2<em1Boui> PMID:36973252
- H2ax: H2ax<tm1Nus>/H2ax<tm1Nus> PMID:11934988
- Hax1: Hax1<tm1.1Gach>/Hax1<tm1.1Gach> PMID:20865787
- Hcls1: Hcls1<tm1Wtn>/Hcls1<tm1Wtn> PMID:7641686; Hcls1<tm2Wtn>/Hcls1<tm2Wtn> PMID:7641686
- Hells: Hells<tm1Kmu>/Hells<tm1Kmu> PMID:10781083
- Hprt1: Hprt1<tm1(CUX1)Anep>/Hprt1<+> PMID:17018605
- Igh: Igh<tm5.1Cgn>/Igh<tm5.1Cgn> PMID:14758357; Igh<deltaD>/Igh<deltaD> PMID:15699070; Igh<deltaD>/Igh<+> PMID:15699070; 6 more
- Igh-J: Igh-J<tm1Aigl>/Igh-J<+> PMID:9653093; Igh-J<tm2(3H9-VDJ*)Mwg>/Igh-J<+> PMID:19017966; Igh-J<tm1.1Lave>/Igh-J<+> PMID:20018688; 1 more
- Ighd: Ighd<tm1Lam>/Ighd<+> PMID:8446604; Ighd<M1Btlr>/Ighd<M1Btlr>; Ighd<M1Btlr>/Ighd<+>; 2 more
- Ighm: Ighm<tm1.1(IGH-2)Cog>/Ighm<tm1.1(IGH-2)Cog> PMID:20133609; Ighm<tm1.1Aak>/Ighm<tm1.1Aak> PMID:21378751
- Igk-J: Igk-J<tm1Cog>/Igk-J<tm1Cog> PMID:16682638; Igk-J<tm1Cog>/Igk-J<tm1.1Cog> PMID:16682638
- Iglc1: Iglc1<tm2Ust>/Iglc1<tm2Ust> PMID:16860389
- Igll1: Igll1<tm1Cgn>/Igll1<tm1Cgn> PMID:1591779
- Ikbkb: Ikbkb<em1Macc>/Ikbkb<em1Macc> PMID:30337470; Ikbkb<em1Macc>/Ikbkb<+> PMID:30337470
- Ikbkg: Ikbkg<tm1.1Dwat>/Ikbkg<+> PMID:23871670
- Ikzf1: Ikzf1<tm1Kast>/Ikzf1<tm1Kast> PMID:11870616; Ikzf1<tm1.1Smale>/Ikzf1<tm1.1Smale> PMID:24013668; Ikzf1<tm2.1Smale>/Ikzf1<tm2.1Smale> PMID:24013668; 1 more
- Ikzf3: Ikzf3<tm1Kge>/Ikzf3<tm1Kge> PMID:12574333
- Il2rb: Il2rb<tm1Mak>/Il2rb<tm1Mak> PMID:7770771; Il2rb<m1Btlr>/Il2rb<m1Btlr>
- Il7: Il7<m1Jyen>/Il7<m1Jyen> PMID:17151827
- Il7r: Il7r<tm1Imx>/Il7r<tm1Imx> PMID:7964471; Il7r<tm1Abra>/Il7r<tm1Abra> PMID:17325202
- Inpp5d: Inpp5d<tm1Dmt>/Inpp5d<tm1Dmt> PMID:10197978; Inpp5d<m2Btlr>/Inpp5d<m2Btlr>; Inpp5d<m5Btlr>/Inpp5d<m5Btlr>
- Irf8 (interferon regulatory factor 8): Irf8<tm1Hor>/Irf8<tm1Hor> PMID:8861914
- Itfg2: Itfg2<Gt(OST215121)Lex>/Itfg2<Gt(OST215121)Lex> PMID:23997217
- Itga4: Itga4<tm1Mshi>/Itga4<tm1Mshi> PMID:18809756
- Itgal: Itgal<tm1Hogg>/Itgal<tm1Hogg> PMID:10224287
- Itgb2: Itgb2<m3Btlr>/Itgb2<m3Btlr>
- Itgb7: Itgb7<tm1Cgn>/Itgb7<tm1Cgn> PMID:8684468
- Itk: Itk<tm1Litt>/Itk<tm1Litt> PMID:8777721
- Jak1: Jak1<tm1Rds>/Jak1<tm1Rds> PMID:9590172
- Jak3: Jak3<tm1Tks>/Jak3<tm1Tks> PMID:8777722; Jak3<bfy>/Jak3<bfy>; Jak3<M1Pgrs>/Jak3<M1Pgrs> PMID:22363534; 2 more
- Kat6a: Kat6a<tm1Iki>/Kat6a<tm1Iki> PMID:16702405
- Kdelr1: Kdelr1<m1Btlr>/Kdelr1<m1Btlr> PMID:26438836
- Kit: Kit<W-vkd>/Kit<W-vkd> PMID:12354381; Kit<tm3.1Bsm>/Kit<tm3.1Bsm> PMID:15024050
- Kl: Kl<kl>/Kl<kl> PMID:12446599
- Klhl6: Klhl6<tm1Sato>/Klhl6<tm1Sato> PMID:16166635; Klhl6<m1Anu>/Klhl6<m1Anu>; Klhl6<m1Btlr>/Klhl6<m1Btlr>; 1 more
- Klrk1: Klrk1<tm1.1Bpol>/Klrk1<tm1.1Bpol> PMID:19631564
- Kmt2a: Kmt2a<tm1Sjk>/Kmt2a<+> PMID:7477409
- Kmt2e (lysine (K)-specific methyltransferase 2E): Kmt2e<tm1.1Hjf>/Kmt2e<tm1.1Hjf> PMID:18952892
- Lbr: Lbr<lym3>/Lbr<lym3> PMID:22105998
- Lig4: Lig4<tiny>/Lig4<tiny> PMID:17554302; Lig4<tm2.1Fwa>/Lig4<tm2.1Fwa> PMID:20133615; Lig4<m1Btlr>/Lig4<m1Btlr>
- Lrrc8a: Lrrc8a<tm1.1Geha>/Lrrc8a<tm1.1Geha> PMID:24752297
- Lyl1: Lyl1<tm1Fsky>/Lyl1<tm1Fsky> PMID:16514064
- Lyn: Lyn<tm1Sor>/Lyn<tm1Sor> PMID:9252121; Lyn<tm1Tya>/Lyn<tm1Tya> PMID:7584145; Lyn<tm1Sor>/Lyn<tm1Sor> PMID:23940344; 4 more
- m1Hefl: m1Hefl/m1Hefl PMID:17767948
- m1Nish: X/m1Nish PMID:23690476
- Macroh2a1: Macroh2a1<tm1.1Oxbo>/Macroh2a1<tm1.1Oxbo> PMID:31439048
- Madcam1: Madcam1<tm1.2Nwag>/Madcam1<tm1.2Nwag> PMID:19450594
- Map3k14: Map3k14<m1Btlr>/Map3k14<m1Btlr>; Map3k14<aly>/Map3k14<aly> PMID:10319865; Map3k14<tm1.2Gne>/Map3k14<tm1.2Gne> PMID:26116508
- Marchf9: Marchf9<tm1a(EUCOMM)Wtsi>/Marchf9<tm1a(EUCOMM)Wtsi>
- Mecom: Mecom<tm2.2Aspe>/Mecom<tm2.2Aspe> PMID:24586749
- Mefv: Mefv<tm5.1(MEFV)Chae>/Mefv<tm5.1(MEFV)Chae> PMID:21600797
- Mfap2: Mfap2<tm1a(KOMP)Wtsi>/Mfap2<tm1a(KOMP)Wtsi> PMID:27445989
- Mfsd2b: Mfsd2b<tm1a(KOMP)Wtsi>/Mfsd2b<tm1a(KOMP)Wtsi> PMID:29045386
- Mgl2: Mgl2<tm1.1(HBEGF/EGFP)Aiwsk>/Mgl2<+> PMID:24076051
- Micu1: Micu1<em#Fink>/Micu1<em#Fink> PMID:27477272
- Mirc1: Mirc1<tm1.1Aven>/Mirc1<tm1.1Aven> PMID:26029871; Mirc1<tm2.1Aven>/Mirc1<tm2.1Aven> PMID:26029871; Mirc1<tm3.1Aven>/Mirc1<tm3.1Aven> PMID:26029871
- Mirc14: Mirc14<tm1.2Czc>/Mirc14<tm1.2Czc> PMID:22916024; Mirc14<tm1.2Flv>/Mirc14<tm1.2Flv> PMID:23623381
- Mpzl2: Mpzl2<tm1Lex>/Mpzl2<tm1Lex>
- Mras (muscle and microspikes RAS): Mras<Gt(OST108223)Lex>/Mras<Gt(OST108223)Lex>
- Msi2: Msi2<Gt(E035H03)Wrst>/Msi2<Gt(E035H03)Wrst> PMID:21613258
- Msn (moesin): Msn<tm1Sts>/Y PMID:22875842
- Mtor: Mtor<tm1Lgm>/Mtor<tm1Lgm> PMID:21079150
- Myb (Myb proto-oncogene, transcription factor): Myb<M303V>/Myb<M303V> PMID:15691758
- Mybl1: Mybl1<tm1Epr>/Mybl1<tm1Epr> PMID:11207276
- Myo1g: Myo1g<tm1.2Mfk>/Myo1g<tm1.2Mfk> PMID:24310084
- Mysm1: Mysm1<tm1a(KOMP)Wtsi>/Mysm1<tm1a(KOMP)Wtsi>
- Nckap1l: Nckap1l<m1Btlr>/Nckap1l<m1Btlr>
- Nedd4 (neural precursor cell expressed, developmentally down-regulated 4): Nedd4<Gt(XA209)Byg>/Nedd4<Gt(XA209)Byg> PMID:18931680; Nedd4<Gt(XB398)Byg>/Nedd4<Gt(XB398)Byg> PMID:18931680
- Nfkb2: Nfkb2<xdr>/Nfkb2<xdr> PMID:12391023; Nfkb2<tm1Rsch>/Nfkb2<tm1Rsch> PMID:12055593; Nfkb2<tm1Sbn>/Nfkb2<tm1Sbn> PMID:9432973; 2 more
- Nfkbia: Nfkbia<tm1.1Smiy>/Nfkbia<tm1.1Smiy> PMID:21333553; Nfkbia<tm1.1Smiy>/Nfkbia<+> PMID:21333553
- Nfkbib: Nfkbib<tm1.2Rsch>/Nfkbib<tm1.2Rsch> PMID:20975042
- Nfkbid: Nfkbid<tm1a(EUCOMM)Wtsi>/Nfkbid<+>
- Nkx2-3: Nkx2-3<tm1Hha>/Nkx2-3<tm1Hha> PMID:10790368
- Nlrp1a: Nlrp1a<m1Btlr>/Nlrp1a<m1Btlr>; Nlrp1a<m2Btlr>/Nlrp1a<m2Btlr>
- Npy1r: Npy1r<tm1.1Wpg>/Npy1r<tm1.1Wpg> PMID:16330815
- Nr3c1: Nr3c1<tm1Dage>/Nr3c1<tm1Dage> PMID:19017639; Nr3c1<tm1Dage>/Nr3c1<+> PMID:19017639
- Nup98: Nup98<tm1Bmaf>/Nup98<+> PMID:16546098
- Ociad1: Ociad1<tm1.1Msin>/Ociad1<tm1.1Msin> PMID:30952670
- Parl: Parl<tm1.1Bdes>/Parl<tm1.1Bdes> PMID:16839884
- Pax5: Pax5<tm1Mbu>/Pax5<tm1Mbu> PMID:8790871; Pax5<m1Btlr>/Pax5<m1Btlr>; Pax5<m3Btlr>/Pax5<m3Btlr>; 1 more
- Paxx: Paxx<em1Spj>/Paxx<em1Spj> PMID:27798842
- Pdia6: Pdia6<em1Btlr>/Pdia6<m1Btlr> PMID:31985756
- Pepd: Pepd<tm1b(KOMP)Wtsi>/Pepd<tm1b(KOMP)Wtsi>
- Pgm3: Pgm3<mld1>/Pgm3<mld1> PMID:17548465; Pgm3<Gt(W037B08)Wrst>/Pgm3<mld1> PMID:17548465
- Pik3ap1: Pik3ap1<tm1Kuro>/Pik3ap1<tm1Kuro> PMID:12833156
- Pik3cd: Pik3cd<tm1Jni>/Pik3cd<tm1Jni> PMID:12446777; Pik3cd<tm1Tnr>/Pik3cd<tm1Tnr> PMID:12235209
- Pik3r1: Pik3r1<tm1Tka>/Pik3r1<tm1Tka> PMID:9888854; Pik3r1<m1Btlr>/Pik3r1<m1Btlr>
- Plcd1: Plcd1<tm1Tta>/Plcd1<tm1Tta> PMID:22805570
- Pole3: Pole3<em1Tbo>/Pole3<em1Tbo> PMID:32553171; Pole3<em2Tbo>/Pole3<em2Tbo> PMID:32553171; Pole3<em3Tbo>/Pole3<em3Tbo> PMID:32553171; 1 more
- Pole4: Pole4<tm1(KOMP)Vlcg>/Pole4<tm1(KOMP)Vlcg> PMID:29754823
- Polm: Polm<tm1Crey>/Polm<tm1Crey> PMID:11937519; Polm<m1Btlr>/Polm<m1Btlr>; Polm<m2Btlr>/Polm<m2Btlr>
- Pou1f1: Pou1f1<dw>/Pou1f1<dw> PMID:9300691
- Pou2af1: Pou2af1<tm1Rgr>/Pou2af1<tm1Rgr> PMID:16713566; Pou2af1<tm1Pjln>/Pou2af1<tm1Pjln> PMID:8977324; Pou2af1<tm1Pjln>/Pou2af1<tm1Pjln> PMID:11238890
- Pou2f2: Pou2f2<tm1Bal>/Pou2f2<tm1Bal> PMID:14978099; Pou2f2<tm1Lmc>/Pou2f2<tm1Lmc> PMID:14978099
- Ppp1r18: Ppp1r18<em1Mgin>/Ppp1r18<em1Mgin> PMID:35766979; Ppp1r18<em3Mgin>/Ppp1r18<em3Mgin> PMID:35766979
- Prkcb: Prkcb<tm1Tara>/Prkcb<tm1Tara> PMID:8670417
- Prkch: Prkch<tm1.2Gasc>/Prkch<tm1.2Gasc> PMID:22155788
- Prkcz: Prkcz<tm1Jmos>/Prkcz<tm1Jmos> PMID:11684013
- Prkdc: Prkdc<scid>/Prkdc<scid> PMID:7995938; Prkdc<scid>/Prkdc<scid> PMID:8806787; Prkdc<m1Btlr>/Prkdc<m1Btlr> PMID:22761313; 5 more
- Psmb10: Psmb10<Tub6>/Psmb10<Tub6> PMID:29654304
- Ptpn2: Ptpn2<tm1Mtr>/Ptpn2<tm1Mtr> PMID:9271584; Ptpn2<tm1Mtr>/Ptpn2<tm1Mtr> PMID:22590589; Ptpn2<tm2.1Ttig>/Ptpn2<tm2.1Ttig> PMID:22590589
- Ptpn6: Ptpn6<me-v>/Ptpn6<me-v> PMID:16860389; Ptpn6<m3Btlr>/Ptpn6<m3Btlr>; Ptpn6<m3Btlr>/Ptpn6<+>; 1 more
- Ptprc: Ptprc<strm>/Ptprc<strm>; Ptprc<nim>/Ptprc<nim> PMID:22724066; Ptprc<m3Btlr>/Ptprc<m3Btlr>; 3 more
- Rac2: Rac2<m3Btlr>/Rac2<m3Btlr>
- Rad50: Rad50<tm2Jpt>/Rad50<tm2Jpt> PMID:12208847
- Rag1: Rag1<tm1Fwa>/Rag1<tm1Fwa> PMID:14581608; Rag1<m2Btlr>/Rag1<m2Btlr> PMID:22761313; Rag1<m4Btlr>/Rag1<m4Btlr>
- Rag2: Rag2<tm1Tgi>/Rag2<tm1Tgi> PMID:12618483; Rag2<tm1Libo>/Rag2<tm1Libo> PMID:12871643; Rag2<m1Btlr>/Rag2<m1Btlr>
- Rasa3: Rasa3<scat>/Rasa3<scat> PMID:22773809
- Rasgrp1: Rasgrp1<tm1Jstn>/Rasgrp1<tm1Jstn> PMID:16301621
- Rasgrp3: Rasgrp3<tm1Jstn>/Rasgrp3<tm1Jstn> PMID:16301621
- Rassf2: Rassf2<tm1Dlim>/Rassf2<tm1Dlim> PMID:22227519
- Relb: Relb<Tg(H2-K1/GH1)106Bri>/Relb<Tg(H2-K1/GH1)106Bri> PMID:1443055
- Rgs13: Rgs13<tm1.1Jhk>/Rgs13<tm1.1Jhk> PMID:23533672
- Ric1: Ric1<tm1a(EUCOMM)Hmgu>/Ric1<tm1a(EUCOMM)Hmgu>
- Rnf8: Rnf8<Gt(RRR260)Byg>/Rnf8<Gt(RRR260)Byg> PMID:20385750; Rnf8<Gt(AS0574)Wtsi>/Rnf8<Gt(AS0574)Wtsi> PMID:20385750
- Rpl22: Rpl22<Gt(YHB332)Byg>/Rpl22<Gt(YHB332)Byg> PMID:23990801
- Rras: Rras<Gt(OST24882)Lex>/Rras<Gt(OST24882)Lex>
- Rras2: Rras2<Gt(OST361011)Lex>/Rras2<Gt(OST361011)Lex> PMID:19561613; Rras2<Gt(OST361011)Lex>/Rras2<+> PMID:19561613
- Runx2: Runx2<tm1Kish>/Runx2<tm1Kish> PMID:10049712
- S1pr1: S1pr1<tm1Cys>/S1pr1<tm1Cys> PMID:21960637; S1pr1<tm1.1Cys>/S1pr1<tm1.1Cys> PMID:21960637
- Scmh1: Scmh1<tm1Yota>/Scmh1<tm1Yota> PMID:23207902
- Serpini2: Serpini2<pq>/Serpini2<pq> PMID:16184191
- Sesn1 (sestrin 1): Sesn1<tm1a(EUCOMM)Wtsi>/Sesn1<tm1a(EUCOMM)Wtsi> PMID:28114291
- Sfn: Sfn<tm1Mak>/Sfn<tm1Mak> PMID:21205887
- Sgpl1: Sgpl1<Gt(OST58278)Lex>/Sgpl1<Gt(OST58278)Lex> PMID:19119317; Sgpl1<tm1(SGPL1)Lex>/Sgpl1<tm1(SGPL1)Lex> PMID:19119317
- Sh2b3 (SH2B adaptor protein 3): Sh2b3<tm1Paw>/Sh2b3<tm1Paw> PMID:20458146
- Sharpin: Sharpin<cpdm>/Sharpin<cpdm> PMID:10201907
- Shcbp1: Shcbp1<tm1d(EUCOMM)Wtsi>/Shcbp1<tm1d(EUCOMM)Wtsi> PMID:25153088
- Slc1a5: Slc1a5<tm1Tac>/Slc1a5<tm1Tac> PMID:24792914
- Slc33a1: Slc33a1<tm1.1Lpu>/Slc33a1<+> PMID:24828632
- Smarcal1: Smarcal1<tm1.1Cfbo>/Smarcal1<tm1.1Cfbo> PMID:22378147
- Snrnp40: Snrnp40<em1Btlr>/Snrnp40<swp> PMID:31427773
- Socs1: Socs1<tm1Wehi>/Socs1<tm1Wehi> PMID:9826711; Socs1<tm1Jni>/Socs1<tm1Jni> PMID:10490100
- Spi1: Spi1<tm1.1Dgt>/Spi1<tm1.1Dgt> PMID:15146183; Spi1<tm1.3Dgt>/Spi1<tm1.3Dgt> PMID:15146183; Spi1<tm3Dgt>/Spi1<tm3Dgt> PMID:17994017
- Spns2: Spns2<tm1b(KOMP)Wtsi>/Spns2<tm1b(KOMP)Wtsi> PMID:22664872; Spns2<tm1a(KOMP)Wtsi>/Spns2<tm1a(KOMP)Wtsi> PMID:22664872
- Sppl2a: Sppl2a<tm1Dgen>/Sppl2a<tm1Dgen> PMID:23267013; Sppl2a<tm1Basc>/Sppl2a<tm1Basc> PMID:23267015
- Stat1: Stat1<m4Btlr>/Stat1<m4Btlr>
- Stk4: Stk4<tm1.1Kina>/Stk4<tm1.1Kina> PMID:19339990; Stk4<tm1.2Wtao>/Stk4<tm1.2Wtao> PMID:19692642; Stk4<m1Btlr>/Stk4<m1Btlr>
- Syk: Syk<tm2.1(ZAP70)Fkfr>/Syk<tm2.1(ZAP70)Fkfr> PMID:22728826; Syk<m1Btlr>/Syk<m1Btlr>
- Tarm1: Tarm1<tm1Yiw>/Tarm1<tm1Yiw> PMID:33397982
- Tcf12: Tcf12<M3Btlr>/Tcf12<M3Btlr>
- Tcf3: Tcf3<tm1Wein>/Tcf3<+> PMID:8001124; Tcf3<tm1Cmu>/Tcf3<+> PMID:8001125; Tcf3<tm1Cmu>/Tcf3<tm1Cmu> PMID:8001125; 3 more
- Tcirg1: Tcirg1<tm1Utku>/Tcirg1<tm1Utku> PMID:15294947
- Tcra-J: Tcra-J<tm1Tgi>/Tcra-J<tm1Tgi> PMID:15958069
- Tg: Tg<m3Btlr>/Tg<m3Btlr>; Tg<m4Btlr>/Tg<m4Btlr>
- Tle4: Tle4<tm1.2Dasw>/Tle4<tm1.2Dasw> PMID:25153823
- Tlr4: Tlr4<lps-5Btlr>/Tlr4<lps-5Btlr>
- Tmem127 (transmembrane protein 127): Tmem127<tm1(KOMP)Wtsi>/Tmem127<tm1(KOMP)Wtsi>
- Tnfrsf11a: Tnfrsf11a<tm1Imx>/Tnfrsf11a<tm1Imx> PMID:10500098
- Tnfrsf13c: Tnfrsf13c<tm1Msc>/Tnfrsf13c<tm1Msc> PMID:15294946; Tnfrsf13c<m1Btlr>/Tnfrsf13c<m1Btlr>; Tnfrsf13c<M2Btlr>/Tnfrsf13c<M2Btlr>
- Tnfsf13b: Tnfsf13b<tm1Msc>/Tnfsf13b<tm1Msc> PMID:11509691; Tnfsf13b<tm1Msc>/Tnfsf13b<tm1Msc> PMID:18624351; Tnfsf13b<M1Btlr>/Tnfsf13b<M1Btlr>; 3 more
- Tnfsf15: Tnfsf15<tm1Hluo>/Tnfsf15<tm1Hluo> PMID:24140642
- Tnip1: Tnip1<m1Btlr>/Tnip1<m1Btlr>
- Trib2: Trib2<tm1Lex>/Trib2<tm1Lex>
- Trp53bp1: Trp53bp1<m2Btlr>/Trp53bp1<m2Btlr>
- Tshr: Tshr<hyt>/Tshr<hyt> PMID:10570273
- Vav2: Vav2<tm1Tnr>/Vav2<tm1Tnr> PMID:11376342
- Was: Was<tm1Kas>/Was<tm1Kas> PMID:10544204; Was<tm1Sbs>/Was<tm1Sbs> PMID:9697838
- Wbp1l: Wbp1l<tm2a(EUCOMM)Hmgu>/Wbp1l<tm2a(EUCOMM)Hmgu> PMID:31845480
- Wipf1: Wipf1<tm1Geha>/Wipf1<tm1Geha> PMID:17086554
- Xrcc6: Xrcc6<avon>/Xrcc6<avon>
- Zbtb1: Zbtb1<m1Btlr>/Zbtb1<m1Btlr> PMID:22201126
- Zbtb7a (zinc finger and BTB domain containing 7a): Zbtb7a<tm1Ppp>/Zbtb7a<tm1Ppp> PMID:17495164
- Zfp335: Zfp335<blt>/Zfp335<blt> PMID:25343476
- Zfp574: Zfp574<m1Btlr>/Zfp574<m1Btlr> PMID:39047044; Zfp574<em1Btlr>/Zfp574<em1Btlr> PMID:39047044
- Zfyve16: Zfyve16<tm2a(KOMP)Wtsi>/Zfyve16<tm2a(KOMP)Wtsi> PMID:29247407

Further genes annotated to more specific terms (146):
Eef1a2 Ccnd3 Sox4 Sh2d3c Mir155 Siglecg Ighg1 Igkrs Notch2 Traf3 Aicda Pfdn1 Runx1 Igkc Prdm1 Diaph1 Cd81 Unc93b1 Cbfa2t3 Arhgef6 Il6st Arhgap17 Hbs1l Tox2 Jchain
Hspa9 Pld4 Gm5544 Ighg2c Apoe Klhl14 Zc3h12c Cd4 Birc3 Lta Vav1 Ltb Gmds Batf Pnp Mir150 Mir210 Cd59a Dtx1 Fam110b Nbn Twsg1 Vpreb1a Elk4 Themis
Traf6 Cxcl12 Plcl2 Msh2 Siglec1 Polg Cyld Son Nedd9 Dock8 Ifng Aire Maml1 Pdcd1 Cd209b Il2rg Sik3 Rela Niban3 Irf4 Mgat5b Traf2 Dll1 m2Hefl Sh2d1a
Gpr183 Irf2 St6gal1 Tlr8 Cog6 Magt1 Git2 Mir148a Mzb1 Bst1 Mdm2 Plcg2 Sytl1 Sash3 Rorc Fgfr4 Il5ra Ltbr Igh-7 Rel Atm Rhof Abcg8 Ptpn22 Tnfrsf17
Igk Ms4a1 Il21 Tlr7 Cd24a Sema4d Zeb1 Parvb Cd84 Col7a1 Nfkb1 Mfng Bmi1 Cd6 Ccdc171 Htra2 Tnfsf11 Erg Icos Rgs1 Pbx1 Parp14 Bcl6 Gt(ROSA)26Sor Dapp1
Adgrg3 Clta Rragc Ewsr1 Sh3bp2 Ackr3 Bcl11a Foxp1 Bad Dph6 Dlk1 Tet2 Xrcc5 Mtss1 Tnf Malt1 Ifnb1 Dock11 Cttnbp2 Arpc1b Cd274

Phenotype: decreased B cell number
fewer than normal number of cells that are formed in the bone marrow, migrate to the peripheral lymphatic system, and mature into plasma cells or memory cells; these cells are involved in humoral immunity
Identifier: MP:0005017
Synonyms: decreased B cell count; decreased B lymphocyte count; decreased B-cell count; reduced B cell number; reduced B lymphocyte count
Parent terms: is a abnormal B cell number; is a decreased lymphocyte cell number
Child terms with annotated genes: absent B cells (17); decreased pre-B cell number (71); decreased mature B cell number (235); decreased immature B cell number (95)
